JUND (part 4 of 4)
Homo sapiens, Harmonizome dataset ENCODE Transcription Factor Targets

jun D proto-oncogene. The protein encoded by this intronless gene is a member of the JUN family, and a functional component of the AP1 transcription factor complex. This protein has been proposed to protect cells from p53-dependent senescence and apoptosis. Alternative translation initiation site usage results in the production of different isoforms (PMID:12105216). [provided by RefSeq, Nov 2013] (NCBI Entrez Gene Database, 3727)

Link: http://www.ncbi.nlm.nih.gov/gene/3727
Set type: transcription factor
Association: target gene-transcription factor associations by binding of transcription factor near transcription start site of gene
Measurement: transcription factor DNA-binding by ChIP-seq

Genes, continued:
MINDY3 MINDY4 MINK1 MINPP1 MIOS MIOX MIPEP MIPOL1 MIR1-1 MIR1-1HG MIR100 MIR100HG MIR101-2 MIR103A2 MIR103B2 MIR106B MIR10A MIR10B MIR1180 MIR1181 MIR1184-1 MIR1184-2 MIR1184-3 MIR1185-1 MIR1204
MIR1205 MIR1206 MIR1207 MIR1208 MIR1224 MIR1225 MIR1226 MIR1227 MIR1228 MIR1229 MIR1234 MIR124-1 MIR124-2 MIR124-3 MIR1244-1 MIR1245A MIR1245B MIR1247 MIR1248 MIR1250 MIR1253 MIR1257 MIR1258 MIR125B1 MIR125B2
MIR126 MIR1260B MIR1265 MIR1281 MIR1282 MIR1284 MIR1286 MIR1287 MIR1288 MIR1289-2 MIR129-1 MIR129-2 MIR1292 MIR1293 MIR1296 MIR1297 MIR1304 MIR1306 MIR1307 MIR130A MIR130B MIR132 MIR1322 MIR1324 MIR134
MIR135B MIR138-1 MIR138-2 MIR139 MIR141 MIR142 MIR143 MIR144 MIR145 MIR1468 MIR1469 MIR146A MIR146B MIR1470 MIR1471 MIR148A MIR148B MIR150 MIR152 MIR153-1 MIR153-2 MIR1538 MIR1539 MIR155 MIR155HG
MIR17 MIR17HG MIR181A2 MIR181A2HG MIR181B2 MIR181C MIR181D MIR182 MIR1827 MIR184 MIR18A MIR1908 MIR191 MIR1914 MIR1915 MIR1915HG MIR193A MIR193B MIR194-1 MIR195 MIR196A1 MIR1973 MIR1976 MIR199A2 MIR199B
MIR19A MIR19B1 MIR200B MIR200C MIR203A MIR203B MIR204 MIR205 MIR208A MIR208B MIR20A MIR21 MIR210 MIR210HG MIR2110 MIR2116 MIR2117 MIR212 MIR214 MIR215 MIR218-2 MIR219A2 MIR219B MIR22 MIR222
MIR223 MIR2276 MIR2277 MIR22HG MIR2392 MIR23A MIR23AHG MIR23B MIR23C MIR24-1 MIR24-2 MIR25 MIR26A1 MIR26A2 MIR26B MIR27A MIR27B MIR2861 MIR29A MIR29B1 MIR300 MIR301B MIR302A MIR302B MIR302C
MIR302D MIR3074 MIR30A MIR30B MIR30C1 MIR3120 MIR3122 MIR3123 MIR3128 MIR3131 MIR3134 MIR3142 MIR3143 MIR3146 MIR3148 MIR3150A MIR3150B MIR3153 MIR3154 MIR3155A MIR3155B MIR3158-1 MIR3158-2 MIR3160-1 MIR3160-2
MIR3162 MIR3165 MIR3170 MIR3175 MIR3176 MIR3178 MIR3179-1 MIR3179-2 MIR3179-3 MIR3180-1 MIR3180-2 MIR3180-3 MIR3180-4 MIR3180-5 MIR3184 MIR3187 MIR3188 MIR3189 MIR3190 MIR3191 MIR3193 MIR3197 MIR3198-2 MIR3199-1 MIR3199-2
MIR31HG MIR320A MIR320B1 MIR320B2 MIR323B MIR324 MIR326 MIR330 MIR335 MIR33B MIR345 MIR34A MIR34B MIR34C MIR3529 MIR3605 MIR3610 MIR3613 MIR3614 MIR3615 MIR3618 MIR3621 MIR3646 MIR3648-1 MIR3649
MIR3650 MIR3651 MIR3652 MIR3654 MIR3655 MIR3656 MIR3659 MIR365A MIR3660 MIR3661 MIR3662 MIR3663 MIR3664 MIR3665 MIR3667HG MIR3668 MIR367 MIR3675 MIR3677 MIR3678 MIR3679 MIR3684 MIR3687-1 MIR3688-1 MIR3688-2
MIR3689A MIR3689B MIR3689C MIR3689D1 MIR3689D2 MIR3689E MIR3689F MIR3692 MIR371A MIR371B MIR372 MIR373 MIR374A MIR375 MIR376A1 MIR376A2 MIR376B MIR376C MIR378D2 MIR3909 MIR3912 MIR3913-1 MIR3913-2 MIR3914-1 MIR3914-2
MIR3917 MIR3918 MIR3925 MIR3926-1 MIR3926-2 MIR3928 MIR3935 MIR3936 MIR3936HG MIR3939 MIR3944 MIR3960 MIR3973 MIR3975 MIR423 MIR425 MIR4252 MIR4253 MIR4254 MIR4256 MIR4257 MIR4258 MIR4260 MIR4261 MIR4262
MIR4263 MIR4268 MIR4269 MIR4271 MIR4274 MIR4276 MIR4278 MIR4280 MIR4281 MIR4282 MIR4289 MIR4290 MIR4295 MIR4303 MIR4304 MIR4309 MIR4317 MIR4321 MIR4322 MIR4323 MIR4325 MIR4420 MIR4423 MIR4426 MIR4427
MIR4429 MIR4434 MIR4435-1 MIR4435-2 MIR4437 MIR4439 MIR4440 MIR4441 MIR4442 MIR4443 MIR4449 MIR4451 MIR4453 MIR4453HG MIR4454 MIR4458 MIR4461 MIR4462 MIR4466 MIR4468 MIR4469 MIR4470 MIR4471 MIR4472-1 MIR4472-2
MIR4479 MIR4482 MIR4483 MIR4485 MIR4488 MIR4489 MIR4492 MIR4493 MIR449A MIR449B MIR449C MIR4500HG MIR4503 MIR4505 MIR450A1 MIR450A2 MIR450B MIR4510 MIR4513 MIR4514 MIR4515 MIR4516 MIR4519 MIR451A MIR451B
MIR4521 MIR4522 MIR4523 MIR4526 MIR4529 MIR4530 MIR4531 MIR4536-1 MIR4540 MIR4632 MIR4633 MIR4638 MIR4645 MIR4646 MIR4647 MIR4648 MIR4649 MIR4650-1 MIR4650-2 MIR4651 MIR4652 MIR4653 MIR4657 MIR4658 MIR4659A
MIR4659B MIR4661 MIR4663 MIR4664 MIR4665 MIR4666A MIR4667 MIR4669 MIR4672 MIR4673 MIR4674 MIR4676 MIR4678 MIR4683 MIR4687 MIR4690 MIR4695 MIR4698 MIR4703 MIR4706 MIR4707 MIR4708 MIR4709 MIR4710 MIR4712
MIR4713 MIR4715 MIR4716 MIR4724 MIR4726 MIR4727 MIR4729 MIR4732 MIR4733 MIR4734 MIR4736 MIR4737 MIR4738 MIR4739 MIR4740 MIR4741 MIR4746 MIR4747 MIR4749 MIR4751 MIR4753 MIR4754 MIR4756 MIR4757 MIR4761
MIR4762 MIR4764 MIR4766 MIR4767 MIR4774 MIR4779 MIR4780 MIR4781 MIR4784 MIR4785 MIR4787 MIR4792 MIR4795 MIR4796 MIR4799 MIR4801 MIR483 MIR484 MIR485 MIR486-1 MIR491 MIR497 MIR497HG MIR542 MIR545
MIR548A2 MIR548AA1 MIR548AD MIR548AJ2 MIR548B MIR548D2 MIR548F3 MIR548H2 MIR548H4 MIR549A MIR550A1 MIR550B1 MIR554 MIR557 MIR561 MIR563 MIR564 MIR569 MIR570 MIR573 MIR574 MIR578 MIR583 MIR589 MIR591
MIR592 MIR596 MIR598 MIR600 MIR601 MIR605 MIR611 MIR612 MIR614 MIR615 MIR618 MIR623 MIR626 MIR632 MIR636 MIR638 MIR639 MIR641 MIR642A MIR642B MIR647 MIR648 MIR651 MIR654 MIR656
MIR658 MIR659 MIR661 MIR663A MIR663B MIR668 MIR670 MIR675 MIR7-2 MIR7-3 MIR7-3HG MIR718 MIR759 MIR760 MIR762 MIR766 MIR769 MIR770 MIR9-1 MIR9-2 MIR9-2HG MIR9-3 MIR922 MIR92A1 MIR92B
MIR93 MIR933 MIR935 MIR937 MIR941-1 MIR941-2 MIR941-3 MIR941-4 MIR942 MIR99B MIRLET7A1 MIRLET7A2 MIRLET7BHG MIRLET7C MIRLET7E MIRLET7F1 MIRLET7G MIRLET7I MIS12 MIS18A MIS18BP1 MISO1 MISP MITD1 MITF
MIX23 MIXL1 MKI67 MKKS MKLN1 MKNK1 MKNK2 MKRN1 MKRN2 MKRN3 MKS1 MKX MLANA MLEC MLF1 MLF2 MLH1 MLH3 MLKL MLLT1 MLLT10 MLLT10P1 MLLT11 MLLT3 MLLT6
MLNR MLPH MLST8 MLX MLXIP MLXIPL MLYCD MMAA MMAB MMACHC MMADHC MMD MMD2 MME MMGT1 MMP10 MMP11 MMP12 MMP13 MMP14 MMP15 MMP16 MMP17 MMP19 MMP2
MMP23B MMP24 MMP25 MMP26 MMP27 MMP28 MMP7 MMP9 MMRN2 MMS19 MMS22L MMUT MN1 MNAT1 MND1 MNS1 MNT MNX1 MOAP1 MOB1A MOB1B MOB2 MOB3A MOB3B MOB3C
MOB4 MOCOS MOCS1 MOCS2 MOCS3 MOGAT1 MOGAT2 MOGAT3 MOGS MOK MON1A MON1B MON2 MORC1 MORC2 MORC3 MORC4 MORF4L1 MORF4L2 MORN1 MORN2 MORN3 MORN4 MORN5 MOSMO
MOSPD1 MOSPD2 MOSPD3 MOV10 MOV10L1 MOXD1 MPC1 MPC2 MPDU1 MPG MPHOSPH10 MPHOSPH6 MPHOSPH8 MPI MPLKIP MPND MPP1 MPP2 MPP3 MPP4 MPPE1 MPPED2 MPRIP MPST MPV17
MPV17L MPV17L2 MPZ MPZL1 MPZL2 MPZL3 MR1 MRAP2 MRAS MRC2 MRE11 MREG MRFAP1 MRFAP1L1 MRGBP MRGPRE MRGPRF MRGPRG MRGPRG-AS1 MRGPRX1 MRGPRX4 MRI1 MRM1 MRM2 MRNIP
MROH1 MROH6 MROH8 MROH9 MRPL1 MRPL10 MRPL11 MRPL12 MRPL13 MRPL14 MRPL15 MRPL16 MRPL17 MRPL18 MRPL19 MRPL2 MRPL20 MRPL21 MRPL22 MRPL23 MRPL23-AS1 MRPL24 MRPL27 MRPL28 MRPL3
MRPL30 MRPL32 MRPL33 MRPL34 MRPL35 MRPL36 MRPL37 MRPL38 MRPL39 MRPL4 MRPL40 MRPL41 MRPL42 MRPL43 MRPL44 MRPL45 MRPL45P2 MRPL46 MRPL47 MRPL48 MRPL49 MRPL50 MRPL51 MRPL52 MRPL53
MRPL54 MRPL55 MRPL57 MRPL58 MRPL9 MRPS10 MRPS11 MRPS12 MRPS14 MRPS15 MRPS16 MRPS17 MRPS18A MRPS18B MRPS18C MRPS2 MRPS21 MRPS22 MRPS23 MRPS24 MRPS25 MRPS26 MRPS27 MRPS28 MRPS30
MRPS31 MRPS33 MRPS34 MRPS35 MRPS5 MRPS6 MRPS7 MRPS9 MRRF MRS2 MRTFA MRTFB MRTO4 MS4A1 MS4A13 MS4A14 MS4A15 MS4A3 MS4A6A MS4A6E MS4A7 MSANTD2 MSANTD3 MSANTD4 MSC
MSH2 MSH3 MSH4 MSH5 MSH6 MSI1 MSI2 MSL1 MSL2 MSL3 MSL3B MSLN MSLNL MSMO1 MSN MSRA MSRB1 MSRB2 MSRB3 MST1 MST1L MST1P2 MST1R MSTO1 MSTO2P
MSX1 MSX2 MT1A MT1B MT1DP MT1E MT1F MT1G MT1H MT1IP MT1JP MT1L MT1X MT2A MT3 MTA2 MTA3 MTAP MTARC1 MTARC2 MTBP MTCH1 MTCH2 MTCL1 MTCP1
MTDH MTERF1 MTERF2 MTERF3 MTERF4 MTF1 MTF2 MTFMT MTFP1 MTFR1 MTFR1L MTFR2 MTG1 MTG2 MTHFD1 MTHFD1L MTHFD2 MTHFD2L MTHFR MTHFS MTHFSD MTIF2 MTIF3 MTM1 MTMR1
MTMR10 MTMR11 MTMR12 MTMR14 MTMR2 MTMR3 MTMR4 MTMR6 MTMR7 MTMR8 MTMR9 MTMR9LP MTNAP1 MTNR1A MTNR1B MTO1 MTOR MTPAP MTPN MTR MTRES1 MTRF1 MTRF1L MTRFR MTRNR2L1
MTRNR2L10 MTRNR2L2 MTRNR2L3 MTRNR2L4 MTRNR2L5 MTRNR2L6 MTRNR2L8 MTRR MTSS1 MTSS2 MTTP MTURN MTUS1 MTX1 MTX2 MTX3 MUC1 MUC17 MUC20 MUC4 MUCL1 MUCL3 MUL1 MUM1 MUS81
MUTYH MVB12A MVD MVK MVP MX1 MX2 MXD1 MXD3 MXD4 MXI1 MXRA7 MXRA8 MYADM MYB MYBBP1A MYBL1 MYBL2 MYBPC2 MYBPH MYBPHL MYC MYCBP MYCBP2 MYCBPAP
MYCL MYCN MYCNOS MYCT1 MYD88 MYDGF MYEF2 MYEOV MYF6 MYG1 MYH10 MYH11 MYH14 MYH16 MYH2 MYH7 MYH7B MYH9 MYL12A MYL12B MYL4 MYL5 MYL6 MYL6B MYL9
MYLIP MYLK MYLK-AS1 MYLK2 MYLK3 MYLK4 MYNN MYO10 MYO15B MYO16 MYO18A MYO18B MYO19 MYO1B MYO1C MYO1D MYO1E MYO1F MYO1G MYO1H MYO3A MYO5A MYO5B MYO5C MYO6
MYO7A MYO9A MYO9B MYOCD MYOD1 MYOF MYOG MYOM1 MYOM3 MYORG MYOZ2 MYOZ3 MYPN MYPOP MYRF MYRF-AS1 MYRIP MYSM1 MYT1 MYT1L MYZAP MZF1 MZT1 MZT2A MZT2B
N4BP1 N4BP2 N4BP2L1 N4BP2L2 N4BP3 NAA10 NAA11 NAA15 NAA16 NAA20 NAA25 NAA30 NAA35 NAA38 NAA40 NAA50 NAA60 NAA80 NAAA NAALAD2 NAALADL2 NAB1 NAB2 NABP1 NABP2
NACA NACA4P NACAD NACC1 NACC2 NADK NADK2 NADSYN1 NAE1 NAF1 NAGA NAGK NAGLU NAGPA NAGS NAIF1 NALCN NALF1 NALF2 NAMPT NANOG NANOS1 NANOS2 NANP NANS
NAP1L1 NAP1L3 NAP1L4 NAP1L5 NAPA NAPB NAPEPLD NAPG NAPRT NAPSA NARF NARS1 NARS2 NASP NAT10 NAT14 NAT16 NAT8 NAT8B NAT9 NATD1 NAV1 NAXD NAXE NBAS
NBEA NBEAL1 NBEAL2 NBL1 NBN NBPF1 NBPF10 NBPF11 NBPF15 NBPF3 NBPF7P NBPF9 NBR1 NBR2 NCALD NCAM1 NCAM2 NCAPD2 NCAPD3 NCAPG NCAPG2 NCAPH NCAPH2 NCBP1 NCBP2
NCBP3 NCCRP1 NCDN NCEH1 NCF2 NCF4 NCK1 NCK2 NCKAP1 NCKAP1L NCKAP5 NCKAP5L NCKIPSD NCLN NCMAP NCOA2 NCOA3 NCOA4 NCOA5 NCOA6 NCOA7 NCOR1 NCOR2 NCR1 NCR3LG1
NCRUPAR NCSTN NDC1 NDC80 NDE1 NDEL1 NDFIP1 NDFIP2 NDOR1 NDP NDRG1 NDRG2 NDRG3 NDRG4 NDST2 NDST3 NDUFA1 NDUFA10 NDUFA11 NDUFA12 NDUFA13 NDUFA2 NDUFA3 NDUFA5 NDUFA6
NDUFA7 NDUFA8 NDUFA9 NDUFAB1 NDUFAF1 NDUFAF2 NDUFAF3 NDUFAF4 NDUFAF5 NDUFAF6 NDUFAF7 NDUFAF8 NDUFB1 NDUFB10 NDUFB11 NDUFB2 NDUFB3 NDUFB4 NDUFB5 NDUFB6 NDUFB7 NDUFB8 NDUFB9 NDUFC1 NDUFC2
NDUFC2-KCTD14 NDUFS1 NDUFS2 NDUFS3 NDUFS4 NDUFS5 NDUFS6 NDUFS7 NDUFS8 NDUFV1 NDUFV2 NDUFV3 NEAT1 NEBL NECAB1 NECAB2 NECAB3 NECAP1 NECAP2 NEDD1 NEDD4 NEDD4L NEDD8 NEDD8-MDP1 NEFH
NEFL NEFM NEGR1 NEIL1 NEIL2 NEIL3 NEK1 NEK10 NEK11 NEK2 NEK3 NEK4 NEK5 NEK6 NEK7 NEK8 NEK9 NELFA NELFB NELFCD NEMF NENF NEO1 NES NET1
NETO1 NETO2 NEU1 NEU3 NEU4 NEURL1 NEURL1B NEURL2 NEURL3 NEURL4 NEUROD1 NEUROD2 NEUROD4 NEUROD6 NEUROG1 NEUROG3 NEXMIF NEXN NF1 NF2 NFAM1 NFASC NFAT5 NFATC1 NFATC2
NFATC2IP NFATC3 NFATC4 NFE2 NFE2L1 NFE2L2 NFE2L3 NFIA NFIB NFIC NFIL3 NFIX NFKB1 NFKB2 NFKBIA NFKBIB NFKBID NFKBIE NFKBIL1 NFKBIZ NFRKB NFS1 NFU1 NFX1 NFXL1
NFYA NFYB NFYC NGB NGDN NGF NGFR NGLY1 NGRN NHEJ1 NHLH1 NHLH2 NHLRC1 NHLRC2 NHLRC3 NHLRC4 NHP2 NHS NHSL1-AS1 NHSL2 NHSL3 NIBAN1 NIBAN2 NICN1 NICOL1
NID1 NID2 NIF3L1 NIFK NIM1K NIN NINJ1 NINJ2 NINL NIP7 NIPA1 NIPA2 NIPAL1 NIPAL2 NIPAL3 NIPAL4 NIPBL NIPSNAP1 NIPSNAP2 NIPSNAP3A NIPSNAP3B NISCH NIT1 NIT2 NKAIN1
NKAIN2 NKAIN3 NKAIN4 NKAP NKAPD1 NKAPP1 NKD1 NKD2 NKG7 NKIRAS1 NKIRAS2 NKRF NKTR NKX1-2 NKX2-1 NKX2-2 NKX2-3 NKX2-4 NKX2-5 NKX2-6 NKX2-8 NKX3-1 NKX3-2 NKX6-1 NKX6-2
NLE1 NLGN1 NLGN3 NLK NLN NLRC4 NLRP1 NLRP10 NLRP11 NLRP14 NLRP4 NLRP6 NLRX1 NMB NMBR NMD3 NME1 NME1-NME2 NME2 NME3 NME4 NME6 NME7 NME9 NMI
NMNAT1 NMNAT2 NMNAT3 NMRAL1 NMRAL2P NMRK1 NMRK2 NMS NMT1 NMT2 NMU NMUR1 NNAT NNMT NNT NOA1 NOB1 NOC2L NOC3L NOC4L NOCT NOD1 NOD2 NOG NOL10
NOL11 NOL12 NOL3 NOL4 NOL4L NOL6 NOL7 NOL8 NOL9 NOLC1 NOM1 NOMO1 NOMO2 NOMO3 NONO NOP10 NOP14 NOP14-AS1 NOP16 NOP2 NOP53 NOP56 NOP58 NOP9 NOPCHAP1
NOS1 NOS1AP NOS2 NOS3 NOSIP NOTCH1 NOTCH2 NOTCH2NLA NOTCH3 NOTO NOTUM NOVA1 NOXA1 NOXO1 NPAS2 NPAS3 NPAS4 NPAT NPB NPBWR1 NPC1 NPC1L1 NPC2 NPDC1 NPEPPS
NPFF NPHP1 NPHP3 NPHP3-ACAD11 NPHP3-AS1 NPHP4 NPHS1 NPHS2 NPIPB3 NPL NPLOC4 NPM1 NPM2 NPM3 NPNT NPPA-AS1 NPPB NPPC NPR1 NPR2 NPR3 NPRL2 NPRL3 NPS NPTN
NPTX1 NPTX2 NPTXR NPW NPY1R NPY2R NPY4R NPY5R NQO1 NQO2 NR0B1 NR0B2 NR1D1 NR1D2 NR1H2 NR1H3 NR1H4 NR1I3 NR2C1 NR2C2 NR2C2AP NR2E1 NR2F1 NR2F2 NR2F6
NR3C1 NR3C2 NR4A1 NR4A2 NR4A3 NR6A1 NRADDP NRARP NRAS NRBF2 NRBP1 NRBP2 NRCAM NRDC NRDE2 NREP NRF1 NRG1 NRG2 NRG3 NRG4 NRGN NRIP1 NRIP2 NRIP3
NRL NRM NRN1 NRN1L NRP1 NRP2 NRROS NRSN1 NRSN2 NRTN NRXN1 NRXN2 NRXN3 NSA2 NSD1 NSDHL NSF NSFL1C NSG1 NSG2 NSL1 NSMAF NSMCE1 NSMCE2 NSMCE3
NSMCE4A NSMF NSRP1 NSUN2 NSUN3 NSUN4 NSUN5 NSUN5P1 NSUN5P2 NSUN6 NSUN7 NT5C NT5C1A NT5C1B NT5C1B-RDH14 NT5C2 NT5C3A NT5C3B NT5DC1 NT5DC2 NT5DC3 NT5E NT5M NTAN1 NTF3
NTHL1 NTMT1 NTMT2 NTN4 NTNG1 NTNG2 NTPCR NTRK1 NTRK2 NTRK3 NTS NTSR2 NUAK1 NUAK2 NUB1 NUBP1 NUBP2 NUBPL NUCB1 NUCB2 NUCKS1 NUCLEOLIN NUDC NUDCD1 NUDCD2
NUDCD3 NUDT1 NUDT11 NUDT12 NUDT13 NUDT14 NUDT15 NUDT16 NUDT16L1 NUDT16L2P NUDT17 NUDT18 NUDT19 NUDT2 NUDT21 NUDT22 NUDT3 NUDT4 NUDT4B NUDT5 NUDT6 NUDT7 NUDT8 NUDT9 NUF2
NUFIP1 NUFIP2 NUMA1 NUMB NUMBL NUP107 NUP133 NUP153 NUP155 NUP160 NUP188 NUP205 NUP210 NUP210L NUP210P1 NUP214 NUP35 NUP37 NUP42 NUP43 NUP50 NUP54 NUP58 NUP62 NUP62CL
NUP85 NUP88 NUP93 NUP98 NUPR1 NUS1 NUSAP1 NUTF2 NUTM2A NUTM2D NUTM2F NUTM2G NVL NWD2 NXF1 NXF2 NXN NXNL2 NXPE1 NXPE3 NXPH1 NXPH2 NXPH3 NXT1 NXT2
NYAP1 NYAP2 NYNRIN OAF OARD1 OAS3 OASL OAT OAZ1 OAZ2 OAZ3 OBSL1 OC90 OCA2 OCEL1 OCIAD1 OCIAD2 OCLN OCRL OCSTAMP ODAD1 ODAD3 ODAM ODAPH ODC1
ODF1 ODF2 ODF2L ODF4 ODR4 OFD1 OGA OGDH OGDHL OGFOD1 OGFOD2 OGFOD3 OGFR OGFRL1 OGG1 OGT OIP5 OIP5-AS1 OLA1 OLAH OLFM2 OLFM3 OLFM4 OLFML2A OLFML2B
OLFML3 OLIG2 OLIG3 OLMALINC OLR1 OMA1 ONECUT2 ONECUT3 OOEP OPA1 OPA3 OPCML OPHN1 OPLAH OPN1SW OPN3 OPN4 OPN5 OPRD1 OPRL1 OPRM1 OPTN OR10A6 OR10AG1 OR10S1
OR10X1 OR13J1 OR14A16 OR1E1 OR1F1 OR1J1 OR1L1 OR2A14 OR2A2 OR2AE1 OR2F2 OR2L13 OR2M3 OR2M5 OR2T10 OR3A1 OR3A2 OR3A3 OR4C15 OR4C45 OR4D6 OR4F16 OR4F21 OR4F29 OR4F3
OR4F6 OR4K17 OR4K5 OR4M1 OR4M2 OR4N2 OR51A7 OR51B5 OR51E2 OR51F2 OR51I2 OR51M1 OR51Q1 OR52A1 OR52A5 OR52B6 OR52I2 OR52M1 OR56A3 OR56A4 OR56A5 OR56B1 OR5H14 OR5T1 OR5T3
OR6B1 OR6C2 OR6C68 OR6K3 OR7A10 OR7C1 OR7E37P OR7E5P OR7E91P OR7G1 OR7G3 OR8B12 OR8B8 OR8D1 OR8G1 OR8G2P OR8G5 OR9Q1 ORAI1 ORAI2 ORAI3 ORC1 ORC2 ORC3 ORC4
ORC5 ORC6 ORM1 ORM2 ORMDL1 ORMDL2 ORMDL3 OS9 OSBP OSBP2 OSBPL10 OSBPL11 OSBPL1A OSBPL2 OSBPL3 OSBPL5 OSBPL6 OSBPL7 OSBPL8 OSBPL9 OSCAR OSCP1 OSER1 OSGEP OSGEPL1
OSGIN1 OSGIN2 OSM OSMR OSR1 OSR2 OST4 OSTC OSTF1 OSTM1 OTC OTOAP1 OTOF OTOL1 OTOP2 OTOR OTOS OTP OTUB1 OTUB2 OTUD1 OTUD3 OTUD4 OTUD5 OTUD6B
OTUD7B OTULIN OTULINL OTX1 OTX2 OVCA2 OVCH2 OVOL1 OVOL2 OXA1L OXCT1 OXGR1 OXLD1 OXNAD1 OXR1 OXSM OXSR1 OXT OXTR P2RX1 P2RX2 P2RX3 P2RX4 P2RX5 P2RX5-TAX1BP3
P2RX6 P2RX6P P2RX7 P2RY1 P2RY11 P2RY12 P2RY13 P2RY2 P2RY8 P3H1 P3H2 P3H3 P3H4 P4HA1 P4HA2 P4HA3 P4HB P4HTM PA2G4 PA2G4P4 PAAF1 PABIR1 PABIR2 PABIR3 PABPC1
PABPC1L PABPC4 PABPC4L PABPC5 PABPN1 PACRG PACRGL PACS1 PACS2 PACSIN1 PACSIN2 PACSIN3 PADI2 PADI3 PADI4 PAEP PAF1 PAFAH1B1 PAFAH1B2 PAFAH1B3 PAFAH2 PAG1 PAGR1 PAH PAICS
PAIP1 PAIP2 PAIP2B PAK1 PAK1IP1 PAK2 PAK3 PAK4 PAK5 PAK6 PALB2 PALD1 PALM PALM2AKAP2 PALM3 PALMD PALS1 PALS2 PAM PAM16 PAMR1 PAN2 PAN3 PAN3-AS1 PANK1
PANK2 PANK3 PANK4 PANX1 PANX2 PAOX PAPLN PAPOLA PAPOLG PAPPA PAPSS1 PAPSS2 PAQR3 PAQR4 PAQR5 PAQR6 PAQR7 PAQR8 PAQR9 PARD3 PARD3B PARD6A PARD6B PARD6G PARG
PARK7 PARL PARM1 PARN PARP1 PARP10 PARP11 PARP12 PARP14 PARP16 PARP2 PARP3 PARP4 PARP6 PARP8 PARP9 PARPBP PARS2 PART1 PARVA PARVG PASD1 PASK PATE2 PATJ
PATL1 PATL2 PATZ1 PAWR PAX2 PAX5 PAX6 PAX6-AS1 PAX7 PAX9 PAXBP1 PAXBP1-AS1 PAXIP1 PAXX PBDC1 PBK PBLD PBOV1 PBRM1 PBX2 PBX3 PBX4 PBXIP1 PC PCBD1
PCBD2 PCBP1 PCBP1-AS1 PCBP2 PCBP4 PCCA PCCB PCDH1 PCDH10 PCDH12 PCDH17 PCDH18 PCDH20 PCDH7 PCDH8 PCDH9 PCDHA11 PCDHA13 PCDHA4 PCDHA5 PCDHA9 PCDHAC1 PCDHAC2 PCDHB10 PCDHB13
PCDHB15 PCDHB2 PCDHB3 PCDHB4 PCDHB5 PCDHB6 PCDHB8 PCDHB9 PCDHGA1 PCDHGA10 PCDHGA11 PCDHGA2 PCDHGA3 PCDHGA4 PCDHGA7 PCDHGB1 PCDHGB2 PCDHGB3 PCDHGB4 PCDHGB6 PCDHGB7 PCDHGC3 PCDHGC5 PCED1A PCED1B
PCF11 PCGEM1 PCGF1 PCGF2 PCGF3 PCGF5 PCGF6 PCID2 PCIF1 PCK1 PCK2 PCLAF PCLO PCM1 PCMT1 PCMTD1 PCMTD2 PCNA PCNA-AS1 PCNP PCNT PCNX1 PCNX2 PCNX3 PCNX4
PCOLCE PCOLCE2 PCOTH PCP4 PCP4L1 PCSK1 PCSK1N PCSK2 PCSK4 PCSK5 PCSK7 PCSK9 PCTP PCYOX1 PCYOX1L PCYT1A PCYT1B PCYT2 PDAP1 PDCD1 PDCD10 PDCD11 PDCD1LG2 PDCD2 PDCD2L
PDCD4 PDCD5 PDCD6 PDCD6IP PDCD7 PDCL PDCL3 PDE10A PDE12 PDE1C PDE3A PDE3B PDE4A PDE4B PDE4D PDE4DIP PDE5A PDE6C PDE6D PDE7A PDE8A PDE9A PDF PDGFA PDGFB
PDGFC PDGFD PDGFRA PDGFRB PDGFRL PDHA1 PDHB PDHX PDIA3 PDIA4 PDIA5 PDIA6 PDIK1L PDK1 PDK2 PDK3 PDLIM1 PDLIM2 PDLIM3 PDLIM4 PDLIM5 PDLIM7 PDP1 PDP2 PDPK1
PDPN PDPR PDRG1 PDS5A PDS5B PDSS1 PDSS2 PDXDC1 PDXDC2P-NPIPB14P PDXK PDXP PDZD11 PDZD4 PDZD7 PDZD8 PDZD9 PDZK1 PDZK1IP1 PEA15 PEAK1 PEAK3 PEAR1 PEBP1 PECAM1 PECR
PEF1 PEG10 PEG3 PEG3-AS1 PELI1 PELI2 PELI3 PELO PELP1 PEMT PENK PEPD PER1 PER2 PER3 PERP PES1 PET100 PET117 PEX1 PEX10 PEX11A PEX11B PEX11G PEX12
PEX13 PEX14 PEX16 PEX19 PEX2 PEX26 PEX3 PEX39 PEX5 PEX5L PEX6 PEX7 PFAS PFDN1 PFDN2 PFDN4 PFDN5 PFKFB1 PFKFB2 PFKFB3 PFKFB4 PFKL PFKM PFKP PFN1
PFN2 PFN4 PGAM1 PGAM2 PGAM4 PGAM5 PGAP1 PGAP2 PGAP3 PGBD1 PGBD2 PGBD4 PGBDF PGC PGCKA1 PGD PGF PGGHG PGGT1B PGK1 PGLS PGLYRP1 PGLYRP2 PGM1 PGM2
PGM2L1 PGM3 PGP PGPEP1 PGR PGRMC1 PGRMC2 PGS1 PHACTR1 PHACTR2 PHACTR4 PHAF1 PHAX PHB1 PHB2 PHC1 PHC2 PHC3 PHETA1 PHEX PHF1 PHF10 PHF11 PHF12 PHF13
PHF14 PHF19 PHF2 PHF20 PHF20L1 PHF21A PHF21B PHF23 PHF24 PHF5A PHF6 PHF7 PHF8 PHGDH PHGR1 PHIP PHKA1 PHKA2 PHKB PHKG2 PHLDA1 PHLDA2 PHLDA3 PHLDB1 PHLDB3
PHLPP1 PHOSPHO1 PHOSPHO2 PHOSPHO2-KLHL23 PHOX2A PHPT1 PHRF1 PHTF1 PHTF2 PHYH PHYHD1 PHYHIP PHYHIPL PHYKPL PI15 PI16 PI3 PI4K2A PI4K2B PI4KA PI4KAP2 PI4KB PIANP PIAS1 PIAS2
PIAS3 PIAS4 PIBF1 PICALM PICK1 PICSAR PIDD1 PIERCE1 PIEZO1 PIF1 PIGA PIGB PIGC PIGF PIGG PIGH PIGK PIGL PIGM PIMREG PJVK PKD1L1-AS1 PLAAT1 PLAAT5 PLPPR2
PLPPR3 PLPPR4 PLPPR5 POFUT3 POFUT4 POGLUT2 POGLUT3 POLR1G POPDC1 POPDC1-AS1 POU2AF3 PPP3CA-DT PRDM10-DT PRECSIT PRKN PRMT2IP PRORP PRXL2A PRXL2B PRXL2C PSMA3-AS1 PSME3IP1 PUDP PUM3 PVALEF
QNG1 QTGAL QTMAN RAB5IF RACK1 RADX RAMAC RBIS REDIC1 RELCH RESF1 RETREG1 RETREG2 RETREG3 REX1BD RFLNB RHEX RIDA RIGI RIMOC1 RIOX1 RIOX2 RIPOR1 RIPOR2 RIPOR3
RLIG1 RMC1 RMP64 RNF32-DT RPP38-DT RRM2 RTL10 RTL6 RTL8A RTL8C RTRAF RUBCN RUBCNL RUMY1 RUMY2 RUMY4 RUSF1 S1PR3 SACK1A SACK1B SACK1D SACK1E SACK1F SACK1G SACK1H
SAMTOR SANBR SAXO6 SELENOH SELENOI SEPTIN14P20 SGF29 SHFL SHISAL1 SHISAL2A SHISAL2B SHLD1 SHLD2 SHLD2P1 SHLD2P3 SHTN1 SINHCAF SIRAL1 SIRAL2 SLC33A2 SLC49A3 SLC49A4 SLC60A2 SLC61A1 SLC67A2
SLC71A1 SLC71A2 SLC71A3P SLC75A1 SLEAR SLF1 SLF2 SLIRP-OT1 SLX9 SMIM26 SMIM29 SMIM45 SNHG28 SNHG29 SNHG32 SNORC SNORD138 SNU13 SOFU1 SPACA9 SPACDR SPATA31G1 SPEN-AS1 SPINDOC SPMAP1
SPMIP3 SPMIP4 SPMIP5 SPOUT1 SPRING1 STEEP1 STMP1 STN1 STPG4 STUM SVBP TAFA2 TAFA3 TAFA4 TASL TASOR TASOR2 TCIM TEDC1 TEDC2 TEKTIP1 TENT2 TENT4A TENT4B TENT5A
TENT5B TENT5C TEPSIN TESMIN TEX44 TIMCC TIMM29 TLCD3A TLCD3B TLE5 TLNRD1 TMEM121B TMEM131L TMEM250 TMEM266 TMEM267 TMEM268 TMEM272 TMEM273 TMEM277P TMEM94 TMT1A TMT1B TNFRSF10A-DT TOGARAM1
TOP6BL TRAPPC14 TRIR TRMO TRMT9B TSLIG2 TSLIG3A TSLIG3B TSLIG3C TSPOAP1 TWNK UQCC4 UQCC6 USF3 UTP25 UTP4 VCF1 VCF2 VIRMA VMA22 VPS26C VPS35L VPS50 VSIR VXN
WASHC2A WASHC2C WASHC3 WASHC4 WASHC5 WDCP WDR97 WHRN XTBD1 YJU2 YJU2B YWHAH-AS1 ZBED11 ZBED8L ZFTA ZFTRAF1 ZNF22-AS1 ZNF473CR ZNF875 ZNG1A ZNG1B ZNG1C ZNG1E ZNG1F
